GO term: chromosome separation
Species: Gallus gallus
Database: Gene Ontology annotations
Description: The cell cycle process in which paired chromosomes are detached from each other. Chromosome separation begins with the release of cohesin complexes from chromosomes; in budding yeast, this includes the cleavage of cohesin complexes along the chromosome arms, followed by the separation of the centromeric regions. Chromosome separation also includes formation of chromatid axes mediated by condensins, and ends with the disentangling of inter-sister catenation catalyzed by topoisomerase II (topo II).
Identifier: GO:0051304
Parent terms: is a cell cycle process; part of chromosome segregation
Child terms with annotated genes: mitotic sister chromatid separation (3); meiotic chromosome separation (2)
Aspect: biological process
Evidence codes: IEA electronic annotation

Genes annotated directly: involved in, IEA (4):
CCDC84, RECQL5, SMARCAD1, TOP3A

Further genes annotated to more specific terms (5):
- ESPL1 (extra spindle pole bodies like 1, separase)
- M1AP (meiosis 1 associated protein)
- TEX14 (testis expressed 14, intercellular bridge forming factor)
- NCAPH2 (non-SMC condensin II complex subunit H2)
- DIS3L2 (DIS3 like 3'-5' exoribonuclease 2)
